# ZNF343 (zinc finger protein 343)

Organism: Homo sapiens
Source: DoRothEA, low-confidence levels D and E
Confidence scale: A (highest, curated) to E (lowest, predicted from motifs or co-expression)

Confidence E, positive mode of regulation (365):
PRPF38A DEDD EXOSC7 NRF1 ASXL1 AFG2B POLR3A LZTR1 CFAP91 TCERG1 TULP3 FNBP4 MYO19 ZRSR2 DONSON TARS3 KIAA0753 ATG12 NFE2L2 ZNF841 PARP6 QSOX2 CFAP298 MDM4 ATAD2B
KLC1 USPL1 ZNF791 ZNF333 NEK9 KAT8 COLGALT1 CFLAR CSNK2B NLGN2 ZNF326 ALKBH1 TRIM27 HSF1 MED10 CLK1 CENATAC RNF25 PRKRIP1 UFD1 ZNF224 NKRF RRP8 IST1 TASOR2
MRNIP CSNK1E RAB11FIP3 PDE6C SAP30BP N4BP2L1 ZNF263 ILKAP CFAP69 METTL22 POFUT2 SF1 THUMPD2 SARNP PPP1R12C DDX47 NAXD BOD1 ZNF354B CWC25 DXO PHF2 ANKHD1 RXRB SFSWAP
PGS1 PINX1 HNRNPA1 ZNF230 EXOSC2 GPATCH8 WDR33 USP45 MED15 DCAF5 LMBR1L BRAF ZNF558 EMSY TIMM44 HINFP TRIP10 AGO2 WDR75 DDX31 SLC25A28 SNRPA ZNF317 NPIPA3 R3HCC1L
DNAH17 PML PRR3 TAF1D HARS1 CASC3 TBC1D15 SS18L1 DDX19A MAX UBAP2L NELFA CDK17 NUDCD3 ARFGAP1 HDAC7 LSM8 PDCD7 NAPB ZNF655 ZNF26 SRRM1 BRD1 ZNF512 USP20
MLH3 KRI1 ACTR3B NFX1 GRN POMT2 ZNF3 ZNF394 ZRANB2 BCL6 NUP98 MBD1 SENP5 VAMP4 CRTC2 BUD23 NELFCD RBM28 RSRC2 TOP3A FTSJ1 NPIPB4 CRAMP1 AGAP6 UBE2G2
BRD2 TRMU METTL3 TBP SDR39U1 ATN1 TJAP1 PRPF38B SUPT5H NOL8 RNF4 ECPAS TBC1D20 NAA16 ZNF496 EIF2B4 EZH1 SF3B2 YJU2B EML3 DDX27 PRPF40B NAA35 ZFC3H1 DHPS
PITRM1 MUS81 NR2C1 UPF3B SRSF4 SLC12A4 UTP6 NPHP4 RUFY3 RHOT2 TAF11 SF3A2 SAFB ATXN2L ELP2 RSAD1 BAZ2A AMMECR1L TXLNG USP4 ZNF875 PCF11 PITPNB TCOF1 SRRT
PHF21A CWF19L1 OGFR USP11 PHF8 NGDN SPRY1 NASP TRIM39 AGO3 DDX55 TENT4A POLR3E ZNF202 ZNF37A HNRNPDL TEX10 KRABD3 MED28 YY1AP1 NUP85 FSAF1 NFATC4 SART3 CCDC174
PRP4K CERS5 ZCCHC8 ZNF397 NAT10 RBM19 DCUN1D2 ANKRD10 MAP3K3 DPH7 NAT9 STAT5B UIMC1 RPS6KB1 SETDB1 CPSF6 TUBG2 RPAIN ZNF286A MORC2 XAB2 MTA1 ZNF140 FAM193A PLEKHA1
DNAJC17 FKRP ZNF133 ZNF274 TRMT10B ERCC3 CDK9 HNRNPD DICER1 DRG2 POM121C MAPKAPK5 SURF6 MECP2 HNRNPL NAA25 MOSMO SAMD4B ALPK1 PAXBP1 SLC37A3 USP15 MRPS25 BBS5 RBM17
AKAP8L PRPF3 CLK3 CDC25B SRSF1 DGUOK MMS19 KXD1 ABCD4 PI4KB PIWIL2 ERCC5 DPH1 U2SURP ARGLU1 MRRF PDCD5 SETD5 DAXX RBM5 UHRF2 LEMD2 PRPF39 HSPBAP1 RBM4
DDX51 PHF12 PNN CCDC9 EP400P1 RNPS1 WHAMM POLRMT ZSWIM8 RBM39 KDM4C PCID2 NR2C2AP KMT2B YTHDF1 GNRH1 MAP4K5 ZNF34 CEP95 DNAJC27 RBMX2 ODF2 EIF4ENIF1 KHDC4 NPC1
SUPV3L1 NOP58 TNPO2 RPL17 CPNE1 MAML1 SAFB2 CNTROB KLHDC4 C1orf52 CLASRP PRDM2 SNRPA1 ZNF354A LAS1L ZNF227 CAMTA2 SRSF11 BRD8 ZBED5 ZFYVE27 NPIPB5 FYRD1 THOC1 DDX39B
ZNF783 MAU2 GTF2H4 CHMP4A PHLDB1 ZNF473 SECISBP2 LENG8 EIF2B5 TUBE1 USP36 ZNF7 SLC25A27 SCAF4 DNAJC2
